GO term: biotinidase activity
Species: Xenopus laevis
Database: Gene Ontology annotations
Description: Catalysis of the reaction: biotin amide + H2O = biotin + NH3.
Identifier: GO:0047708
Parent terms: is a hydrolase activity, acting on carbon-nitrogen (but not peptide) bonds, in linear amides
Aspect: molecular function
Evidence codes: IEA electronic annotation

Genes annotated directly (1):
- btd.L (biotinidase L homeolog): enables, IEA
